NONHSAG040409
Homo sapiens, miEAA, NPInter precursor

microRNAs (5):
hsa-mir-206, hsa-mir-30c-1, hsa-mir-421, hsa-mir-448, hsa-mir-411
